Organism: Macaca mulatta
Source: Gene Ontology annotations
Aspect: biological process
Evidence codes: IBA biological aspect of ancestor; IEA electronic annotation

Genes annotated directly (2):
- RPL10L (ribosomal protein L10 like): involved in, IBA
- MEIOC: involved in, IBA; IEA

Genes annotated directly: involved in, IEA (9):
BRCA2 BRDT DNMT3L FOXJ3 HSF2BP ING2 MEIOB SLC25A31 TDRD9

GO term: male meiosis I
A cell cycle process comprising the steps by which a cell progresses through male meiosis I, the first meiotic division in the male germline.
Identifier: GO:0007141
Synonyms: male meiosis I nuclear division
Parent terms: is a meiosis I; is a male meiotic nuclear division
